semaphorin-plexin signaling pathway involved in axon guidance (GO:1902287)
Danio rerio, FishEnrichr library GO Biological Process 2018

Set type: genes annotated to a Gene Ontology biological process

Genes (13):
plxna1a, plxna1b, plxna2, plxna3, plxna4, plxnb1a, plxnb1b, plxnb2a.1, plxnb2b, plxnb3, plxnc1, si:ch211-127b11, si:dkey-183c2
